# SOX4 (SRY-box transcription factor 4)

Organism: Homo sapiens
Source: ChEA3 tissue library, skin
Content: genes co-expressed with the factor in samples of this tissue

Co-expressed genes (300):
CTD-2015H6.2, RP11-493E3.2, TAB3P1, C9orf50, ZC4H2, GOLGA8H, RP11-575C1.1, KCTD9P2, ANKRD10, WBP1LP2, AC011406.2, CTAGE16P, RP11-112N19.2, STAT2, GOLGA2P6, RP11-480O10.2, RP11-332G1.1, CALM1P2, ZNF736P10Y, UBE2FP2, RPL32P34, PRCP, RP11-286H14.1, RP11-290I21.2, AC078899.4,
RGS9, PARN, DNMT3A, B3GALT1, HMGB1P35, ACVR2B, MSANTD3-TMEFF1, TAFA1, AP000349.1, AP000349.2, CMTM2, RP11-568K15.2, RP11-409K20.7, ST13P2, FAM131B, RP11-745I13.1, MED28P4, RP4-728D4.3, DUSP5P1, TBC1D26, SCPEP1, MFAP1P1, RIN2, RPL19P18, DUTP6,
FTH1P25, RND2, PGAM1P9, SNRPN, ADNP, NR6A1, TIA1, ADD2, RANP5, PIF1, MYT1, TGIF2, CECR2, SALL4, NDUFB4P12, DPPA4, BMPR1AP2, CREB3L4, PCMTD1P3, RPS4XP15, USP44, PYHIN5P, MTND5P28, KLHL23, IDH1,
RP11-133N21.7, RASGRF1, XRCC6P2, RP11-30M20.1, RAB39A, GLS2, CLUL1, TRIM71, CTD-2530H12.5, RP11-484D4.3, NTPCR, RP11-54C4.2, ZIK1, RPSAP63, KCNK4, RP1-19N1.1, PPP1R2P5, SPATA12, ZNF483, LIN28A, CTD-2313J17.3, PDE9A, ZNF280B, LIN28B, PIPOX,
ZNF630, VASH2, RPL7AP12, WNK3, JARID2, BNIP3P9, AASS, RP11-554D14.2, RIMKLA, IL17RD, ZMAT4, RP5-1155K23.4, C1QL3, STMN2, RP11-170N16.1, ARID3B, CASP12, RXFP1, GPBP1, ZNF268, DNAJC18, RIMS4, B3GNT7, DCUN1D1, GABRB3,
XRCC6P3, IGSF1, ARHGEF33, STRBP, RP11-427P5.2, SALL2, CRIP3, L1TD1, FZD5, LARP7, PRDM14, RPL21P133, KBTBD7, LAPTM4BP2, AP1S2, RSPO2, PRXL2C, ZSCAN2, CH17-13I23.1, GRIA4, RP11-397K18.1, NANOG, CD200, FZD3, RP11-346C16.1,
B3GNT4, TUBB2B, CRISPLD2, FNBP1L, SOCS5P4, CAMKV, CNTNAP2, KRT18P58, BEND4, TET1, ABCB7, GRID2, EFNB3, SYT1, MYCLP1, CRIPTO, CHCHD3P1, HSPA8P18, CTD-3105H18.14, UNC5D, RPLP1P6, ZNF397, RP11-629P16.1, JAKMIP2, ADPRH,
APOA2, ZIC5, ATP8A2, CBX2, CTD-2083E4.5, RAP2B, GALNT17, SYT13, DNMT3B, RP11-524C21.1, KIF1A, SYT14, TUNAR, FAM124A, FBXO32, SLC2A4, TTC39C, AMER3, PRM1, RCOR2, PHC1, IGF2BP1, MARVELD3, KRT8P51, PDZD4,
RPL23AP90, UNC13A, VRTN, TRIM24, RP11-154D6.2, SAT1, CRYGEP, RP11-777F6.3, CTC-471F3.5, KIF5C, ADCYAP1R1, PLEKHG4B, HNF1B, ICA1, PRELID3BP2, ZFP42, SINHCAF, ANKRD18CP, JADE1, RP11-554D14.3, RP1-72A23.3, PCDH11X, METTL16, NARF, PIWIL2,
TEAD2, CACNG5, CFAP263, ZNF429, EIF2S3, BDH2, FOXP2, KLKB1, ZNF695, TNIK, NPFFR2, CAGE1, INSR, SERINC5, TMEM132B, RP11-158I3.1, RPSAP72, OGDHL, RPL36P18, HSDL1, CALN1, SEMA6A, KIRREL2, STRN3, PHF21B,
IP6K2, RP11-389O22.4, KCNG3, ARHGAP8, TMEM68, CALB1, ZNF589, HIC2, RPL7AP57, RAB17, EXD2, CTD-2561J22.2, GOLGA8DP, ZNF883, PTPRG, U2AF1L4, NDUFB8P1, RP11-722G7.1, TMEM217, SYT6, TRIML2, MRPS21P3, SAMD13, RP11-382A20.3, GOLGA2P1,
KLHL7, PROKR1, FGFR4, ZNF462, KRT8P3, KLHL38, RP1-145M24.1, CDKL1, RPS7P12, ARL2BPP10, TAFA4, SCG3, RPL3P1, EFR3B, MMP11, CCNDBP1, LA16C-349E11.1, RP4-682E18.1, LDHBP2, SEPTIN3, ZNF521, FAM169A, INHCAP, NMRK2, PHC1P1
